Disease: Rheumatoid factor-negative polyarticular juvenile idiopathic arthritis
Species: Homo sapiens
Database: Orphanet rare diseases and associated genes
Description: A rare form of polyarticular juvenile idiopathic arthritis characterized by childhood-onset chronic arthritis of unknown cause involving five or more joints at disease onset and absence of rheumatoid factor IgM.
Identifier: ORPHA:85408
Parent terms: is a Polyarticular juvenile idiopathic arthritis; is a Systemic diseases with anterior uveitis

Associated genes (7):
- ANKRD55 (ankyrin repeat domain 55): major susceptibility factor, (not yet assessed) PMID:23603761
- CD247 (CD247 molecule): major susceptibility factor, PMID:22294642
- IL2RA (interleukin 2 receptor subunit alpha): major susceptibility factor, PMID:22294642
- IL2RB (interleukin 2 receptor subunit beta): major susceptibility factor, (not yet assessed) PMID:23603761
- PTPN2 (protein tyrosine phosphatase non-receptor type 2): major susceptibility factor, PMID:22294642
- PTPN22 (protein tyrosine phosphatase non-receptor type 22): major susceptibility factor, PMID:23603761
- STAT4 (signal transducer and activator of transcription 4): major susceptibility factor, PMID:23603761
